# establishment of blood-retinal barrier

Organism: Macaca mulatta
Source: Gene Ontology annotations
Aspect: biological process
Evidence codes: IEA electronic annotation

Establishment of the barrier between the blood and the retina. The blood-retinal barrier is located at two levels, forming an outer barrier in the retinal pigment epithelium and an inner barrier in the endothelial membrane of the retinal vessels. Both these membranes have tight junctions of the 'nonleaky' type.

Genes annotated directly (1):
- CDC45 (cell division cycle 45): involved in, IEA

Identifier: GO:1990963
Synonyms: establishment of blood-retina barrier
Parent terms: is a cell development
